Organism: Saccharomyces cerevisiae S288C
Source: Alliance of Genome Resources disease annotations
Evidence codes: IEA electronic annotation

Associated genes (1):
- TRM7 (tRNA methyltransferase TRM7): implicated via orthology, IEA based on FTSJ1 (Hsa), Ftsj1 (Mmu), Trm7-32 (Dme), Trm7-34 (Dme)

Disease: non-syndromic X-linked intellectual disability 9
A non-syndromic X-linked intellectual disability characterized by nonprogressive intellectual disability that has material basis in hemizygous mutation in the FTSJ1 gene on chromosome Xp11.23.
Identifier: DOID:0112034
Synonyms: FTSJ1-RELATED CONDITION; FTSJ1-RELATED DISORDERS; INTELLECTUAL DISABILITY, X-LINKED 9; MRX44; MRX9; XLID9
Parent terms: is a non-syndromic X-linked intellectual disability; is a X-linked recessive disease
